Organism: Homo sapiens
Source: KEA3, STRING library
Content: functional partners from STRING

Associated proteins (2808):
ZNF83, PFKFB4, SUFU, CALM1, DUX4L7, ZNF540, OR52K1, GNAL, ZNF688, MKS1, RAC1, TPX2, IKZF1, OR6K3, THOP1, OR4K14, RASL10A, CACNG1, EPHB6, ZNF408, OR1D5, RAB3A, DYSF, TNP1, ZNF90,
ZSCAN20, DUX4, RESP18, NME7, OR14J1, HSPA5, H2BW2, ZBTB25, MYO1B, ZNF630, ZSCAN31, RAP1A, ZNF585B, OR7A17, PRDM5, PPP6C, RSPO4, ATP1A3, ZSCAN21, OR8H3, SPTBN2, MED21, H2AC4, RAP1GAP, PFKFB1,
ATP1B1, SOX8, AKAP8L, HNRNPDL, ZSCAN5B, OR13D1, NDUFA1, CACNA2D1, PYGB, MPDZ, ZBTB1, OR5L1, SLC6A13, MKNK2, ZNF812P, OR8B8, ZNF829, MAPKAPK3, GCK, OR52B4, OR4K13, NOXA1, HNRNPC, FOXP4, ZNF736,
GPRASP2, KCNB1, ZBTB38, JDP2, ZNF45, OR7G2, CHEK2, ZNF589, PTPRN2, OR11G2, OSR1, CDK9, AGL, SLC9C2, ZNF607, ZNF250, TMEM245, NDUFV2, RNF216, NXPE4, OR56B1, PTPRN, BOLL, ZNF544, PPM1D,
SLC71A2, OR7A5, BCL11A, ZNF34, ZBTB37, CSNK1G1, OR6S1, ZNF772, IP6K3, ZNF490, CHKA, KLF11, MZT2B, KDM3A, AKIP1, ZNF674, FOXO6, PPP3CB, CDK1, OSR2, RADIL, NKRF, OR4S1, ZNF35, ZNF221,
PRPF4, NEK6, OR5B3, OR2C3, ZXDB, NOLC1, FOXO1, GABARAPL1, HAUS3, EPAS1, KDM6A, ARL8B, FOXS1, OR1N1, ZSCAN5C, ZBTB34, OR1L3, PTPRE, CACNA1C, ARL9, DNM1, MAP4, SHH, STRADA, ZNF597,
CSK, ARPC1A, RAB14, ZNF562, OR5D16, NACC1, UBASH3B, ARL5A, SYN2, HNRNPAB, BCL2L1, XAGE1B, YY2, PAX3, TWF2, PEAR1, RAB39B, OR51M1, SPTBN1, ITPKB, OR2V1, FOXP2, RASGRF1, SOX30, NDUFA3,
AQP7, ZNF532, ZNF680, ATF1, ZNF273, NXT1, PRDM16, OR51A2, DKK3, ZSCAN5A, FEZF2, PHKG1, PIK3C3, OR2AG2, UBASH3A, OR4D11, GNAT3, GRK5, MT-ND1, YWHAQ, GNB5, PRDM4, ADH1B, NRIP3, BRAF,
CFTR, FOXI3, PITPNB, HNRNPA1L2, ARHGDIA, ZNF579, TRRAP, CACNG6, IGF1, TRPV3, HMMR, OR1B1, GNAI1, PRKAR2B, ATP1B4, PRDM10, OR5H15, OR2A4, OR5M3, CACNG5, ATF3, OR13J1, HS2ST1, OR7C2, ZNF235,
OR52B2, DKK4, ZNF567, ABHD4, OR5AP2, ADCY6, PLIN1, GRIA3, OR1A1, PDE2A, ATP1A4, ERO1B, LCMT1, ARL14, HK2, UBE2H, ZBTB14, PP2D1, BLK, OR10K2, OR5M10, PDE4DIP, CCNA1, ZSCAN2, PKM,
TRIP10, IFNAR1, WDR19, NRIP2, HAUS4, PPM1B, TANC1, KLF6, THAP1, ECHS1, ZIM3, GABARAP, MYZAP, OR10J5, FRAS1, MAPK11, SLC6A3, OR8G1, S100A1, ZNF580, DOCK1, LPIN2, PTPN22, VASP, HIVEP1,
CDK15, OR4X2, ZNF331, SLC2A8, TLDC2, PABPC4, MAP1LC3B2, OR6P1, SFI1, OR4P4, PTPN5, PDE6C, OR7E24, ZNF184, HSPA2, ZNF367, OR4K1, MYO3B, GUSB, ZNF219, OR4F15, SP8, ZNF441, HSPA1L, DUX4L8,
SCN1B, OR2A1, OR2AP1, OR6Q1, STK17B, ZSCAN25, ZNF846, PITPNM1, CACNG3, H2BC3, HKDC1, PLAG1, GLIS2, KLF4, DIRAS1, ZNF700, CAMKK2, ZNF530, TRIB1, SOS2, HSFX2, FOXA2, ZNF233, CAPN6, OR2T27,
ZNF483, VAPA, DDI2, ZNF841, BCL6B, EEF2K, ZNF629, ZBTB47, KRABD1, H2BC11, OR3A1, FOXF2, NIN, RHOBTB1, ZNF132, OR6C2, NRG1, PDIA3, ZNF215, ZBTB24, OR9Q2, PRKG1, RERGL, OR4K5, ZNF423,
TMEM216, CALM2, ZNF79, TUBGCP3, C2CD3, PDE8B, ITGA4, H2BC4, CETP, ZNF689, ZNF705B, PPP3CA, CAMK1G, CSNK1G2, EIF2S2, SLC12A2, AKAP14, NCK1, REST, RAPGEF3, MYBPC3, PCSK5, ZDHHC2, ZNF415, PNPLA7,
PATJ, GNAI3, NPR1, ZNF708, ZNF675, ZNF485, GSK3A, ARMC5, CCP110, OR4Q3, OR52N5, NR3C1, NUAK2, OR10H2, ZNF467, OR2L5, ACP7, H2BC26, ETV1, PCNT, RGS14, GAS7, ZNF496, TUBA1A, CALD1,
PDPK1, ZNF519, OR6T1, KCNQ1, CSNK2A2, MYO3A, HSP90AA1, IKZF5, OR8B12, KDM4C, PTPN18, NR5A1, PAFAH1B1, MT-ND3, OR8B4, PRDM14, RASGEF1B, TRMT10A, YWHAZ, SRSF12, OFD1, ZNF157, PXN, NHERF2, ZNF543,
PHKG2, ZNF649, DDX3X, ATF6B, CAPN2, CDK3, EGR4, OR52E4, CACNB1, PRKDC, ZNF317, PTPN13, OR4C11, ABCC8, OR2A25, HK3, OR7D2, AQP10, OR4E2, ITGB1, ZBTB11, CALML4, ZNF407, WASF2, YES1,
RARG, PRKCA, MT-ND2, KCNJ5, CSNK1G3, OR5T3, MAPK3, ZNF446, MED13, ZNF148, ATP6V1A, ZNF248, PHKA2, ASPM, KCNK2, OR5P2, SMPD1, CAP1, DYNC1I2, USO1, CACNA2D4, MAP3K10, RET, NDE1, PDE4C,
KCNJ3, OR10A5, OR5T2, OR51G1, PTPRG, SYN1, ZNF284, KCNS3, ZNF324B, ZNF180, NDUFB9, PRKAG2, TTLL6, CORO2A, PC, GAD2, ZFP30, MYC, CEP250, OR5H6, ZNF468, ZNF549, CCDC42, ATF2, NDST2,
CAPS, ATG13, ZNF738, OR2D3, ZNF8, LASP1, OR51T1, CC2D2A, ZNF814, ATP2B3, ZNF429, PRDM6, RAF1, RLN3, ARL13B, ZNF98, TUBA4A, OR4N5, STAB1, FOSL1, BSN, PLCB4, NRTN, NCF1, MGMT,
PRKAA1, ZNF213, ZNF676, MYO18A, OR52D1, ZNF574, FOXQ1, ZNF551, MRAS, GUCY2C, TRIM23, CDK17, CACNA2D2, PTPRJ, SLC6A17, AKT1, PALM2AKAP2, NEK3, RPS6KB1, ZXDA, CAPN8, TUBGCP4, RASGRF2, ZNF18, ARL11,
EZR, BLOC1S2, ZNF74, OR2G6, ZNF75A, MC4R, MED13L, SNAP25, MOS, SUPT5H, PSMD11, PTBP1, TTLL7, ADH1C, ZNF788P, CAB39, CALML6, ZNF556, TESC, OR6K6, UBE3A, PIK3CG, OR52I2, CDKL4, ZNF44,
RSPO3, LPIN1, ZNF286B, IFT140, NDUFB5, ZNF714, ABCA1, ETNK2, ZIC4, PRP4K, ZNF793, SLC6A15, OR2J2, PABPC3, PAK1, DNAJA3, OR8G5, FOXD4L4, DVL3, OSBP, IMP3, GUCY1A2, SCARF1, SYNRG, FOSB,
ZNF771, OSBPL3, CDC42BPB, NDUFB6, STK32A, ZNF106, KCNJ9, KLHL3, BTK, OR10R2, PFDN6, ORAI1, ZNF154, ZNF502, TSSK6, ZNF805, OR11H1, RAP2C, PCCA, TMEM97, ZNF665, OR11L1, OR10H1, ZFPM1, OR2T10,
PHKA1, PDE4B, DNM1L, GNG8, PTPN7, ZNF570, OR2A5, RAB12, GYS1, MYH9, ADD1, OSBPL7, ETFDH, FOXM1, ZNF506, RAB15, ZNF100, NUDT3, SLC6A9, EPS15L1, ATG4A, SLC6A4, FEZF1, NUMA1, ZNF232,
OR2B2, IGFALS, STX11, MLXIPL, REPIN1, CDKN2C, KCNMB4, RAB25, OR1E2, ZNF384, KLF8, ZFP14, SDC1, DCAF7, FOXO3, RAP2A, ZKSCAN4, ZNF200, MAPK13, RAB10, IRF2, OR6A2, ZNF587B, ADCY4, CSNK2A1,
ZNF684, GSPT1, HSF2, CTDNEP1, STX1A, BAG4, IFT122, ZBTB45, WIZ, RIPK4, AKAP10, PFKFB3, ZNF600, GNA14, NR0B2, SLC26A10P, ZNF329, PI4KA, ZNF177, FOXC2, OR51Q1, ABHD5, ATP2B4, RHOC, CRK,
TRIB3, HIVEP3, HSFX1, ZNF664, OR4K17, ZNF559, GRINA, SCN1A, ITPR3, OR52R1, INPPL1, OR52E2, GZF1, GRK4, ZNF621, MAP2K3, OR8U1, PPP3R1, CAMK2G, GABARAPL2, RAP1B, ZNF528, CCBE1, ZNF827, RELA,
ZNF334, IGF1R, ZSCAN4, GNAI2, LSM6, ADH5, OR5B2, ZNF670, NCCRP1, MIXL1, ZNF223, MICALL1, ZNF781, C2CD2, RAB24, HSPA6, TCP11L1, GNA15, RASL11A, OR10S1, SIK1, ZNF845, RHOBTB2, DAPK3, OR1L1,
CEP43, GUCY1B1, ZNF726, DUX4L6, CACNA1S, ZNF572, PCSK9, CEP78, RASD1, ATP2A3, OR5J2, RND2, ZNF16, ADCY10, ZNF195, GLI4, HIF1A, OR2T5, TBXA2R, DRICH1, KDM4A, SGK2, POLR2J, ASIC3, NDUFAB1,
ZNF878, ZNF770, ZNF484, TUBB, OR52L1, ZNF133, TUBG2, OR13C2, MAPK6, RAPGEF1, DUX4L4, TOMM40, PPM1K, OR12D2, LIPE, ANKRD45, MYO1G, PRKG2, ZNF253, ZNF880, OR52J3, PIK3CB, GNG5, NDUFB11, HNRNPA2B1,
GNAZ, MYO1A, OR2G2, PDE9A, FOXC1, ZNF687, ARHGAP36, ZNF529, HSPA9, ZNF160, DYRK3, ZNF146, ZFPM2, NDUFS2, CEP152, FAF1, CSNK1E, PTPN2, NPHP4, MT-ND4L, MEGF11, AURKA, TECR, RIMS4, ITGA2,
MAP2K1, NFKBIA, SOX15, TCP11L2, PPP1R8, OR8B3, ZNF716, RBM34, PRKCE, CREB3, CAMK4, CLK2, PIKFYVE, HAUS7, ZDHHC15, PTGDR, ZNF260, ZSCAN10, OR5F1, OR52B6, MEF2B, OR6C68, CREB3L4, SLC4A4, EFHB,
PTPRB, CAMK2A, ATG4B, ZNF569, TRPV5, OR6X1, AKAP13, MFN2, SP5, ZNF71, ZNF28, ZNF800, DUX4L2, OR5D14, OR4F17, YWHAG, RALB, HMGN2, OR9I1, SASS6, TYK2, PPP5D1P, MRGBP, IFT81, ZNF860,
OR2B11, TUBGCP6, IQGAP1, TNFAIP6, RRAS2, ZNF692, PAX6, PTPN4, ZNF718, PTPN3, HSPH1, NDUFV1, TAB1, HDAC6, OR7A10, ZNF717, FNTA, PLCD4, OR4K15, ZNF614, OR4D1, GNGT1, ZNF507, APC, CALML3,
GNPTG, MAPK1, IP6K1, CEP131, ADCY3, ETNK1, HMGN1, DENND1C, WDR35, ZNF239, TRNAU1AP, SH3PXD2B, ZNF648, ZNF513, OR52K2, CPE, PFKFB2, PRKACB, ZNF606, ZNF492, OR4C15, BCL11B, ZNF679, PXYLP1, FBF1,
PKLR, OR7G3, SUGT1, OR4C46, ZNF667, CLTC, PDE5A, PPP3R2, HSPA8, ZBTB2, ZNF229, MT-ND4, TANC2, PCM1, ZNF12, KSR2, REM2, AKT3, TPK1, MAF1, ZFP3, PSKH2, SLC8A1, PDE10A, NCK2,
BATF, DYRK2, ZBTB18, PNPLA1, OR13H1, STK25, HAUS6, ZNF321P, SLC6A6, ZBTB48, OR1F1, IKZF2, RHOJ, CDKN1A, EIF4B, ZNF214, ZNF394, OR13C4, RAB4A, FOXB1, ZNF577, ZNF266, CUX1, DRD1, OR7D4,
TCF7L2, TLE5, HAUS8, AP2B1, ZFP64, OR52E8, ZFP82, NIPAL2, OR9G1, ZSCAN22, HYOU1, SI, ZNF414, H2BC5, NPY4R, ZNF398, OR5AR1, ZNF354A, PNPLA5, CIRBP, DPY19L4, CPLANE2, GPR161, ZNF646, EGR1,
H2BC6, TMOD2, RPS3, RAB11B, ZNF169, OR2H2, ZNF564, OR4C3, OR51E2, OR1C1, OR51B4, RABL2B, OR5AN1, CDK16, OR10G3, FOXR2, ZBTB8B, ZSCAN16, ZNF107, OR4L1, OR13G1, HSPA1B, LIMK1, ACTB, OR10J1,
OR6M1, ZNF283, CSF2, CBL, OR4A16, HSPA12A, OR5B17, SMG1, ZNF740, PTPN1, NIPAL1, ZNF785, ZNF212, SP4, TUBGCP5, ZKSCAN1, OR2M2, PPM1L, HSF1, FOXD2, DYNLL1, ZBTB7C, CDC25C, KCNMA1, OR5I1,
HMGCR, ZNF417, ZNF17, OR2AE1, PCLO, TNIK, GRIN3A, OR5AC2, RSBN1L, SP2, OR1D2, RAP1GAP2, OR4B1, RPE, SLC71A3P, CSRP2, ZNF256, OR8H2, ZNF705G, IKZF3, PABPC1L, KDR, ARL17A, OR51F1, ZNF789,
HSP90AB1, OR51I1, FGF2, MINK1, TM7SF2, ARL16, PAK2, PAK5, CDK11B, OR2T4, CEP83, SLIRP, MAP3K5, IQCB1, FAS, PDC, NPR2, GAK, OR51B2, ZNF84, GNG11, ARPC5, PPP5C, JAK2, OR5T1,
CCNB2, KDM6B, OR2T11, ZNF595, CREB5, TMOD3, OR6C3, SLITRK6, PLCB2, GRIA1, ADCY2, ZNF436, TEAD1, RREB1, OR1L6, SCP2, CEP97, NDUFS8, OR56A1, PDX1, PPP1CC, ZNF20, NOS3, DKK2, STK32B,
KLF3, ZNF320, VAMP7, STK38, CETN1, PAX7, OR2C1, MZT1, HTATIP2, RASGRP1, PDE3B, ZNF527, GJA5, PLAGL1, NEDD1, ZBTB39, CFL1, FXN, AEBP2, PATZ1, MARK4, ITCH, ATG4D, ADRB1, QSOX1,
CAPN11, FOXL2, MYLK4, RAB42, OR8J3, RASGRP2, NDUFS3, PTPN14, PRKACG, MAPK9, DMPK, HRAS, TTC21B, ODF2, CDC37L1, STK38L, IL3RA, ZNF431, ALOX5, EGFR, PNCK, GCAT, ZNF518A, PKIB, CACNG7,
ZNF705D, OR8K1, ITPKA, MAP2, NDUFA9, SRSF7, ZNF254, OR5K2, ZNF677, TCP11X2, BRSK1, ZNF619, REM1, OPA1, SGK3, TNNI3, CFL2, OR7C1, GUCY2F, ATF7, RAB4B, ZNF2, CUX2, ZFP37, FGD2,
IKZF4, ZNF765, PRDM15, NDUFA2, RASL11B, XAGE1A, GP1BB, SLC6A7, PTPRR, CACNG4, ATP2B2, OR10AG1, FIZ1, PPM1F, RIT1, AKAP4, GLI1, NFATC1, OR13C8, NACC2, MED22, ZNF721, OR6B1, IKBKB, NDUFV3,
OR8K5, CDK14, TCP11, POLE4, GSTO1, GPKOW, KLF2, OR10V1, OR10G9, ALMS1, ZDHHC20, GRIN2A, OR11A1, POU2F1, RAP2B, H2BC17, NEK7, OR51L1, ITSN2, ILKAP, PIP5K1C, GNG3, CDC37, ZNF620, VTN,
MOGS, BATF3, ZNF558, HIPK3, ARL1, POLR2G, ZSCAN32, OR1E1, PLCB3, PABPC1, NFATC2, PPP2R1A, POLR2J3, ZNF41, OR51G2, CDC16, ACTR2, IL5RA, ZNF843, PAK3, CDKL2, GNAO1, RERE, BMP2, ZNF461,
BRSK2, RARA, ARFGAP1, SRC, EIF4EBP2, ZIC3, OR2AT4, RIMS3, ARF3, GMFB, OR56A5, OR6C74, ZNF430, OR6N1, TTC12, HAND1, RNASEL, PLK1, ZNF462, GFI1, PLCB1, SGPL1, DCTN2, CAPSL, ZNF69,
CAMK1D, HSPA12B, ZNF516, TMBIM4, COXFA4L2, TP53I11, RHOBTB3, ZNF445, ZNF695, TEN1-CDK3, POLR3H, H2BC21, CDK11A, KCNJ11, NDUFA11, RRAS, ZNF512B, PIP4K2B, RYR2, OR5M9, PITPNC1, H2BC15, ZNF7, OR2B3, ZNF189,
ATP1A1, ARPC3, NDUFS7, FOXN4, ZCCHC10, ZNF517, MMUT, RAB2A, CNNM3, KCNC2, MEGF6, RHBDF1, SESN2, OR2F1, ZNF251, OR6C6, CREBBP, ULK3, HDAC8, ESM1, NIPAL3, OR2Y1, ZNF479, SIK2, MZF1,
IFT25, GNG13, PIK3C2A, SHROOM2, PLCH1, OR2T29, CACNG8, OR4F4, OR10C1, CTNNB1, OR10H3, PCSK7, CACNA1I, CIITA, OSBPL6, CSF2RB, MT-ND6, TRIB2, ARL8A, CDK4, OR5C1, OR5M8, ZNF345, ACTC1, CAD,
ZBTB8A, OR4F6, AKAP1, ZNF605, ZNF471, DCTN3, NOS1, RAB5A, PTPRM, ZNF91, LMF1, POLR1C, ZBTB26, FOXO4, OR51A7, TRAF6, ARHGEF3, AKAP11, ZNF426, CEP290, RYR1, ZBTB42, NDUFA7, FOXK2, ZXDC,
SCN5A, RAC2, NRAP, DACT1, ZNF512, NUAK1, OR1J4, ZNF730, MAP1LC3C, ZFP57, MAP3K8, HIC1, NCOA7, ZFP28, ZNF691, OR6B2, OR4M1, GFRA2, ZNF578, ZNF808, RPGRIP1L, CACNB3, SRF, CEP164, ACTBL2,
RALYL, ZNF787, KIF5B, RNF222, ARL6, ZNF697, RASL12, SP6, SLC9A1, CAPN5, NINL, ZNF302, OR5AK2, CREM, HSPA1A, ZNF576, ARHGEF11, SLC6A19, CSNK1D, OR2W1, ZNF552, PRKAA2, ZNF23, PTK6, SLC6A12,
SLC6A14, MAPKAPK2, OR10A2, PTPRC, RASA1, STRADB, ZNF585A, ACP5, RTL5, PDE6A, RHEB, RAC3, SCGB2B2, CAPN1, PRKAR1A, OR5D13, POLR2C, ZSCAN23, ZFP42, ZFP2, ZNF274, H2BC9, PRKAR2A, ZNF547, ZNF488,
ESPL1, PTPN20, OR4F5, DFFA, ZNF749, ARF5, OR13C9, PIK3CD, RAB8A, ZBTB49, OR6K2, ZBTB9, TCTN3, GNB3, GRIN2B, KLF14, FOXR1, EIF2S1, GTF3A, ZNF536, PITPNM2, GLI2, BCL2, CORO2B, ARF6,
CACNG2, PLN, CIB4, SH3GL1, OR8D2, ZNF280C, ADRB2, CTR9, PSEN1, OR2V2, ZNF705A, NDUFA5, ZNF747, STK32C, ZNF724, FOXN3, RHEBL1, DYRK1B, UBC, GEM, UHMK1, SMO, PDE3A, VRK1, OR2T3,
AKAP5, OR5P3, OR2L8, ARL4A, RALA, MAVS, FGR, PBK, RBM12B, CLK3, ZNF480, ALDH7A1, ASCC1, RAB31, MAP2K4, DGKE, TEAD4, ZFP90, ZNF211, OR8K3, OR2W3, DPY19L2, OR1M1, HAND2, SNAPIN,
PNPLA4, CDK6, MYLK2, TTLL12, ZNF70, PTPN12, ZBTB21, FOXF1, ZNF57, RAB3IP, OR6C1, FOXI2, RHOU, ADH7, KCNH2, GFRA4, ZFP62, PTPN23, GPD2, VRK3, DHH, ATP2A2, KIF24, ARPC5L, PIK3C2B,
CNNM1, PHLPP2, NDUFA6, SMPDL3B, NDUFS1, CAP2, HAUS2, OR10H4, OR2H1, GRIN2C, RPS6KA2, ULK4, IRAK1, ZNF821, TTBK1, PCSK2, FOXI1, ITPR1, ATP1A2, KLF15, NPHP1, PRKAG3, TTC28, ZBTB32, PSKH1,
PTPRS, H2BC7, ACTR1A, GUCY1A1, ROBO2, CACNA1G, SEMA5A, ZNF268, SLC6A20, ZNF275, KCNE1, ZNF319, ZNF410, PITPNA, OR2K2, CPAP, PNPLA3, DNM2, GDNF, BCL2L11, STK39, ADH1A, KSR1, ZNF19, TRA2A,
DDI1, OR1Q1, ZNF134, ZNF879, OR52I1, ZNF419, ZKSCAN8, CEP72, ZNF594, ZNF3, ZNF672, OR1J2, KRAS, ZNF624, OR4D6, BAD, SGK1, NIPAL4, ZNF486, OR51S1, ZNF500, ZNF510, GPRASP1, ARHGDIB, PTPRU,
CHP2, MYO5A, OR1L8, LPIN3, PIP5K1B, ZBTB4, CDK18, OR9G4, RASL10B, BAX, ZNF43, GFI1B, TUBGCP2, RABGEF1, EBI3, DUX4L1, EP300, RHOB, ULK1, FOXA3, HIC2, OR56A4, SORBS3, CDK20, CORO1B,
OR51E1, PIM1, ZNF568, ZNF396, STX19, CEP76, TTF2, ZNF813, STAB2, ZNF658, ZNF366, ZNF728, TRPV2, ZNF662, ZNF548, ZNF439, ZNF350, MAZ, CNBD2, ZNF454, CALR, CHRAC1, BUB1B-PAK6, TOMM70, MLKL,
ZIC2, OXSR1, OR5B12, TREH, DNAJC5, GNMT, MAPRE1, STK26, ZNF783, PPP4R1, OR1S1, OR10T2, NDUFC1, GRK2, FMN1, SDCBP, ERAS, ZNF443, RAPGEF4, ZNF584, ZNF383, ZNF287, FN1, SDCCAG8, EIF3C,
OR9K2, ZNF613, ARL10, OR1S2, ZBTB17, P4HB, BOLA2B, MUC7, TEAD2, PI4KB, OR4A15, ZNF264, NEK2, MYO1H, TPH2, PDE7B, AKT1S1, GNAQ, ZBTB46, PDE4D, ZNF641, YWHAB, IPMK, ZNF780A, ZNF586,
TUBG1, MXD4, ZNF26, OR5M11, HIPK1, CACNA2D3, OR1I1, ZNF792, PPP2CA, ZNF217, OR7G1, ZNF76, ZNF37A, H2BC1, ZNF713, STX1B, ZNF565, HNRNPA1, OR2Z1, PDE6B, SH3GLB1, STK11, SEPTIN2, ZNF699, STK3,
HNRNPCL1, ITSN1, GFAP, ZNF557, OR52M1, NIM1K, ZNF205, PPP2R1B, ZNF469, ZNF766, ZNF202, H1-1, MAP1LC3B, ZNF678, PTPRK, CACNA1F, GRIN3B, OR10G4, MYO5B, ZSCAN12, MAPK10, ZNF236, OR2T8, ZNF460, SPEG,
H2BC12L, MAP1LC3A, PPP3CC, PRKAG1, YWHAE, CDK5RAP2, SLC6A1, CDKL1, GNA11, OR2A14, FBP1, RASD2, ZNF837, AKAP9, ABL1, ZNF521, ZNF546, OR8A1, AQP9, MX2, H2BC18, CLK1, FOXD4L5, CORO6, CCND1,
ARTN, MAPT, OR6B3, RGS10, GTF2F1, KDM4E, TNP2, KLHL24, KRABD5, PPP1R1A, PPP1CB, PIM2, ZNF440, TRPV6, HIVEP2, OR4C13, FOXD3, PAK4, ZNF764, ATP1B3, PITPNM3, OR2T34, RICTOR, ZFP69B, ARMC8,
PASK, WASF1, ZNF560, SLC2A2, JAK1, OR10W1, HUNK, RALY, OR1N2, ZNF420, MAPK8, ZIM2, PDE8A, ZNF135, ZFP69, STX3, ZNF668, OGT, ULK2, ZNF142, H2BC14, HSPA13, LEF1, DHCR7, SMPDL3A,
SCRIB, OR13C5, ZSCAN29, CEP63, OR14I1, ZNF347, VEGFA, PCSK1, DUX4L5, GNG2, WASF3, ZNF444, ARL4D, MAP2K5, UBQLN2, TUBB4B, PPP1R1B, ACAN, ZNF24, PAX8, ZNF850, CEP162, RSPO2, ZNF391, OR51D1,
ZNF362, ZNF639, TTC31, ZIK1, TTBK2, FOXD4L3, CACNA1D, RAB5C, CEP135, AURKC, OR10G2, GRIN2D, FBP2, JUN, ZNF526, KLF16, PTPRA, PRKAB2, SDC2, ZNF230, ARL4C, PDIA4, PPP1R9B, MC2R, ZFX,
ZNF610, ZNF354B, ZSCAN1, BTRC, OR6C65, RND3, HIPK4, CREB3L3, OR4F21, PPM1N, ZNF416, ZNF227, PTPN6, EGR3, OR9A4, ARHGAP35, ZNF473, ATP2B1, GATAD2B, ARAF, FOXD4L1, MAP2K6, AKTIP, ZNF711, PDE4A,
STX4, ZNF844, DGKQ, BOLA2, RHOA, MAPK4, CDK10, ZNF114, PTGIR, OR10P1, KLF17, PCSK4, ERBB2, ERO1A, STK36, GABRB3, ZNF774, GNB4, STK4, OR4A47, COL27A1, OR6N2, ZNF300, ZSCAN18, NCOA3,
FOSL2, ZBTB20, ZNF501, PTPRF, CTCFL, OR3A3, B9D1, MYO19, GNAT2, ZNF175, DPY19L1, PAX4, UHRF1, ZNF80, DYRK4, OR5AS1, CETN2, ZNF222, GNB2, ARMCX2, FBXW11, ZNF627, OR2F2, PDE1B, ZNF618,
C1QBP, ZNF823, DNAJC25, ZNF442, ZNF257, PIK3CA, OR1A2, RHOV, ZNF117, SLC6A11, RALGPS1, ZNF652, MAPK7, MIP, NET1, ZNF701, ZNF554, BATF2, PPM1E, ZNF865, STK17A, ESR2, OR14C36, OR2T6, TP73,
SCN7A, ZNF22, CORO1C, ITGA2B, MEP1B, ZNF77, OR2L2, ZNF875, DPY19L3, ZNF181, TRA2B, ZNF141, OR8D4, FOXK1, AKAP7, GNB1, OR10A6, ZNF671, PIP5K1A, ZNF281, GNA13, OR2T1, OR6Y1, ZBTB7A, PKIA,
ZNF337, ZNF226, NDUFB3, LRRK1, PDE11A, PPP4R4, NDUFS5, PNPLA6, ZSCAN26, MYLK3, ZNF322, ZNF669, H2BC13, PIM3, ZNF525, CALM3, OR5V1, FOXJ3, OR52H1, OR1J1, OR4K2, PTGS1, CLASP1, ZNF611, GABRR1,
RAB5B, MYNN, SP1, H2BC8, OR10K1, SP7, OR2M5, OR2G3, TOMM40L, ZNF335, FYN, ZNF777, ZNF433, ZNF10, ZNF225, COXFA4, MAP2K2, ZNF518B, TTLL11, SCAND3, OR10J3, TSSK4, OSBP2, H2BC12, CAV1,
AICDA, ATMIN, TPH1, KCNMB1, OR10AD1, OR8I2, HDAC1, OR9Q1, MOCS3, PDE1A, ASB15, SP3, ZNF33A, GBF1, GIPC1, ZBTB6, PIK3C2G, GNG10, TRPV4, ZNF550, APOBEC3G, ZNF581, ZNF32, GRIA2, OR52A1,
MTOR, OR5D18, KIF5A, OR5K4, CEP70, AKT2, RSPO1, OR3A2, ABCD2, PGBD2, PEG3, OR2AK2, NDUFS4, FOXJ1, RAB11A, ZNF121, SACM1L, PBX1, UPK2, CDC42, ZNF566, BCL6, SLF1, CAPS2, PTPN9,
MZT2A, LYN, FOXD1, ZNF596, OR4A5, SOX9, ZBTB7B, NDUFS6, ZCRB1, ARF1, ZBTB5, OR2L3, OR1G1, ZNF358, TSSK3, OR4D10, OR11H4, DMTN, EIF4H, ZNF470, BMP4, ZNF75D, ZNF93, SH3PXD2A, ZBTB41,
RHOQ, A1BG-AS1, ZNF644, OR51I2, KLHL29, STAR, OR51A4, FOS, TRIM41, SIK3, ZBTB40, ZNF282, OR5W2, ZNF816, CPLX2, SEMA5B, OR5H14, MBP, ZNF124, ZBTB43, RANBP9, RHOF, ZNF432, ZNF101, DAPK2,
NDUFA13, NF1, AHI1, OR11H6, ZNF563, OR10Q1, ZNF761, ZNF623, RHOT1, MYO5C, OR13C3, CEP57, GLI3, ZNF81, ZNF382, OR8B2, CDC7, TOMM22, FOXE3, OR4D2, ZNF263, ADCY5, ERBB3, DSP, LONRF2,
PPP1R10, NDUFA12, UBE2K, MST1R, TESK1, ZNF14, RHOG, ZNF304, ZNF773, KIAA1586, OR5L2, PLAGL2, ZNF92, OR56B4, RELCH, BMP2K, ZNF575, ZNF280B, ZNF853, ITPR2, PDIK1L, ZNF653, DYRK1A, ZNF599, RHOD,
CHTF18, STK40, H2BW1, ZNF780B, CNNM2, TMBIM1, AGAP2, SLC6A8, NFAT5, WT1, ASCL4, PTPN11, NDUFB2, LRRK2, ZNF292, GPN2, NIPA1, CDKN2A, ADCY8, AAK1, HNRNPA0, ZNF862, EIF5, OR4C6, PHLPP1,
TSR2, MIR1199, ZNF831, RAB39A, AURKB, YWHAH, CREB3L1, NFKB1, KDM4D, OR52N1, NDUFB1, OR6C76, ZNF267, ZNF732, STK24, PDIA2, CSNK2B, ANTXR1, OR2J3, FURIN, ZKSCAN5, OR5A1, MYH10, FOXP3, OR10A3,
NFYC, ATF4, RHOT2, ZNF280D, HNRNPD, ZNF497, SOS1, NEB, IL5, CYP3A4, LCMT2, CHKB, ZKSCAN3, MARCKS, CCNC, ZNF30, CNTRL, ZNF524, ZNF280A, IMPA1, MYLK, ZSCAN30, B9D2, SYT12, GNGT2,
POGZ, CSNK2A3, OR4D9, OR2T33, OR5M1, CEP192, DLG4, OR2B6, OR6C70, EIF3CL, GSK3B, SLC6A5, HAUS5, PPTC7, E4F1, KCNU1, UNK, RASGRP3, RPGR, NUP85, KDM4B, MX1, OR4N2, MFN1, RIMS1,
GJB1, SLC6A2, CKAP5, ZNF626, GNAS, PPM1A, ZNF418, ZNF891, ZNF735, RBM12, LBR, OR2M7, CARM1, ZNF143, DAZL, DNAJA1, OR2A2, ZNF138, TUBB4A, PTK2, FOXN2, ZNF682, CACNB2, ANXA7, MELK,
FZR1, GAD1, BORA, TEAD3, OR4C16, HK1, ZNF487, MYO1D, ZNF729, ENTPD5, RND1, OR52W1, OR4D5, GRIN1, RRAD, DUX4L3, STMN2, OR8S1, FRMPD2, NDUFB4, IL3, ZNF737, ZBTB22, ARL3, TXNDC11,
ARL17B, ZNF660, PLK4, GLIS1, OR10X1, CSF2RA, PDE1C, OR5A2, CREB1, LCP1, DNM3, ZBTB3, ZNF582, CIB1, ZNF778, PRRT2, GRID2IP, ZNF571, OR13A1, AKAP8, MAP3K3, ISOC2, IHH, HSPA14, SLC6A18,
FOXE1, PGBD1, GAB1, CNNM4, CCNE1, TMEM67, NRAS, RASGRP4, OR6V1, OR4F29, FOXP1, ANAPC10, NDUFB8, OXR1, PTPN21, ZNF573, OR11H12, ZNF174, MAST1, ARHGDIG, KRABD4, GRIA4, OR8J1, ZNF782, CHEK1,
ZNF654, ZAR1, ZNF786, KLF5, SP9, EPS15, ZNF33B, ASIC1, LRP1, DPH6, STMN1, PGR, RAB22A, ZNF784, IP6K2, OR12D3, ADCY7, H2BC10, DNAJC27, HSPA4, RALBP1, HSPA4L, CALU, PRDM9, ARL5C,
ZNF296, ZNF66, RGS13, RALGPS2, PTPRO, ZNF438, STX2, OR2T2, CHP1, ZBTB33, ZNF208, ZFP92, MED1, ZNF799, TCTN1, YY1, ZNF333, ZSCAN9, ZNF354C, OR10G7, NR4A1, AANAT, ZNF48, NDUFA10, ZNF311,
ADCY1, AKAP19, ARL5B, FOXB2, KCNJ12, NDUFC2, OR52E6, OR6C75, OR52A5, SFN, CAPN9, RLF, FOXH1, ZKSCAN2, ZNF140, ATP1B2, INSR, OR6C4, ZNF493, OR2T12, CAMK1, OR13F1, SCLT1, SCAND1, ZNF616,
ZNF775, SCARF2, OR52N2, IRAK4, OR2AG1, RPA2, OR10H5, ZNF555, PHOX2A, ZFP91, ZNF625, NEBL, PRDM13, FOXL1, ZIC5, FOXG1, ZNF534, TSSK1B, RXFP1, CDC20, AR, RBM3, ZNF341, CSNK1A1, MYO1C,
RIPK3, ZBTB44, DIRAS3, ZBTB12, ECI1, OR8H1, PHKB, KCNMB3, PTPRH, ZNF776, RSBN1, ZBTB10, KLF10, OR14A16, KLF9, PTPRT, TSSK2, OR9A2, TCF7, ZNF835, PTPRQ, CREB3L2, PI4K2A, EGR2, TCF7L1,
HNF4A, OR1L4, ADCY9, GNG12, MET, CALML5, HCK, OR4C12, ZNF99, PFDN4, HIPK2, KLF13, OR51B6, ZNF768, CEP41, RPS6KB2, ZNF696, RIMS2, ACLY, ZNF561, RASIP1, PRKAB1, RABL2A, OR51B5, OR51F2,
MTF1, HSF4, RAB1B, ZNF112, PKMYT1, RPS8, KLF12, FOXA1, KDM3B, ZNF197, ZNF491, DKK1, ZFAT, GYS2, ZNF836, AARSD1, TPP2, OR10A4, PAH, OR2S2, CDK5, CAMTA2, NDUFB7, ZNF165, GFRA3,
OR10A7, OR56A3, PSPN, RAB20, GLIS3, OR1K1, WDR38, ZNF276, CNOT3, FSCB, OR8D1, FRK, GNA12, ZNF25, SRSF10, HSPD1, GNG4, MAPK12, ZNF852, GRK6, PPARA, OR2M4, TCTN2, ARL15, SMG5,
ZNF628, NPR3, OR10G8, MEF2D, FGFR1OP2, TTF1, ZBTB16, NDUFA8, FOXD4L6, TULP3, FOXN1, AQP2, ADD2, NF2, ZNF404, HNRNPA3, GFRA1, ZFP1, ARF4, OR5AU1, ZNF790, ARHGEF28, ZNF514, OR5K3, MBTPS1,
AQP3, ZSCAN5DP, GNG7, MAPK14, MEF2A, POLR2D, HAUS1, MEGF10, ARPC2, RHBDL3, PRKAR1B, USP20, VAPB, NDRG1, CLK4, HNRNPCL2, PRDM8, ZNF343, OR8U3, ZNF791, MAPKAPK5, STK33, OR4S2, SCN4B, ZNF316,
ZNF397, ZNF85, ZNF655, NDUFB10, CDK2, RAB17, RHOH, PCSK6, MECOM, ZNF155, UBE2N, KLF1, ATR, VIM, FBXL19, GNAT1, ZNF707, RAB2B, FXYD2, CACNB4, ZIC1, CUL5, CDK7, RERG, OR6F1,
KCNG2, LCK, PTPRD, OR2D2, PDE7A, NFXL1, ZNF592, OPTN, ZNF224, OR52N4, ZNF681, ZNF710, CDC27, PPP1CA, PTPRZ1, RPS27A, KCNJ6, NIPA2, CORO1A, OR4X1, CAPN3, FOXD4, ZNF136, ZBTB35, DYNC1H1,
ZNF449, STIP1, ZNF285, GUCY2D, MT-ND5, DIRAS2, ZNF587, AJUBA, TRPV1, OR51V1, ESR1, CTCF, SBF1, ZNF324, PPP1R17, OR2A12, ZNF583, ATG4C, ZNF541, RIT2, CLDN3, VRK2, KDELR1, OR5H1, SSNA1,
ZNF746, RHBDF2, FOXJ2, PNPLA2, GSPT2, OR5K1, FAIM2, ZNF182, VEZF1, TH, ZNF615, CDC42EP4, CCNB1, OR10Z1, OR2L13, OR2M3, ZNF451, OR5B21, ARHGEF2, ZKSCAN7, OR5H2, ZNF425, CEP89, ZNF727, CHN1,
CSNK1A1L, FXYD1, ZNF234, KLF7, RBAK, SLC6A16, WNT1, MAPK15

Kinase: PRKACA (protein kinase cAMP-activated catalytic subunit alpha)
